Caov-4
Homo sapiens, Enrichr library DepMap WG CRISPR Screens Sanger CellLines 2019

Set type: genes whose CRISPR knockout reduces the fitness of a cancer cell line
Resource: https://depmap.org/

Genes (263):
HLA-A, S100A7A, CSDE1, EEF2KMT, NUP58, PFDN5, YARS2, COG3, H2AZ1, FAF2, WDR26, IDI1, LST1, MRPS28, ABHD17A, TLK2, ANLN, MRPL43, SUMO1, TRAIP, MRPL55, CCNC, FUNDC2, THRAP3, XRN1,
CNOT9, CEP192, FADD, LSM14A, H2BC12, PDCD5, ALG5, TXNRD1, INTS12, MTRF1L, KMO, NUMA1, KIDINS220, AP1S2, CHD4, RNF4, HBS1L, STRIP1, CTU1, KMT2A, VPS4B, NIT2, MRPL17, GFER, UBA6,
ADAR, MRPL57, HGS, STX5, KRTAP10-4, EPCAM, DNAJC19, PRP4K, PPP1R15B, CSNK2A1, PEX16, FDX1, PARD3, SKP2, DPAGT1, TRAPPC13, ADAMTSL4, ALG13, SCGB1C1, GFPT1, GET4, ARHGAP29, NDUFA11, VPS37A, BIRC2,
ACIN1, CUL1, CLDN6, PEX13, BRCA1, OSBP, RTEL1, CFL1, PNISR, ARPC2, CTAGE9, PLA2G4A, SYVN1, CCDC174, YY1, WDR74, APEX2, SUGT1, H3C15, CDK12, MCL1, SFSWAP, TDG, ZNF705D, REV3L,
IPPK, STXBP3, CIT, GET3, EXTL3, YTHDF2, SQLE, USP7, SEC63, ATXN7L3, HYDIN, FAM50A, PRRC2C, SRSF6, MRPS18A, PSG2, XPR1, GTF3C5, GCSAML, DRAP1, RNF8, CD3D, CENPH, MEIS1, CDK2,
UQCR10, POLRMT, TBP, ZC3H13, ISCA1, PSMG2, SEC61B, THG1L, RAB1A, SOX17, MRGBP, VOPP1, BUD13, USP1, KCNJ9, SWT1, SEL1L, NSMCE3, CWF19L2, IL5, AK4, APOOL, SEC16A, IPO7, C12orf75,
KRTAP10-9, BORA, POU5F1, PPP2R3C, FH, MAEA, FBXW7, CEP290, MED26, SLC25A5, WDR24, MRPS35, CERS2, ZMAT5, TUBG2, LCE2B, AVEN, DEFB103A, PIGC, PDCD2, CCNE1, CEP55, HEPN1, SLC4A2, PARD6B,
TAF2, WWTR1, ITGB1, PYURF, FDPS, MED25, KRT86, MT1B, PRAC1, FMO1, TRAF2, RAP1B, PDAP1, VBP1, ABRAXAS1, TAF6L, CCNB1, SRP72, MED19, NXF1, SLC25A38, NDUFAF4, KIF20A, TXNDC9, CHCHD3,
SINHCAF, NSRP1, MVD, YPEL5, NAMPT, ITPR2, CFLAR, GPX4, KRTAP9-6, PPP4R2, CEP350, PSTK, ACO2, MRPL39, DNMT1, WT1, ATP5PF, CATSPERE, UBE2H, PTMS, MRPL45, LMO7DN, MRPS5, USP8, YAP1,
PHIP, ERCC6L, MRPS34, FBXO9, HLA-DRB1, NCKAP1, ARHGEF33, MRPL50, CENPT, INTS5, FDFT1, PPRC1, USP18, NEK2, GGT1, ZNF574, RPN2, ITGAV, SRP14, PAX8, PFDN1, IGLON5, DEFB114, NELFE, GTF3C3,
SHLD1, GPHRB, LCE5A, ELP2, KRTAP4-8, VHL, VPS16, MBTPS1, BTAF1, DCTN4, GLE1, UCHL5, FERMT2
